microRNA set: negative regulation of erythrocyte apoptotic process (GO:1902251)
Species: Homo sapiens
Database: miEAA, GO Annotations indirect mature

microRNAs (1):
hsa-miR-125b-5p
